regulation of intrinsic apoptotic signaling pathway in response to DNA damage by p53 class mediator (GO:1902165)
Rattus norvegicus, miEAA, GO Annotations indirect mature

microRNAs (1):
rno-miR-450a-5p
